# infusion

Organism: Homo sapiens
Source: Harmonizome dataset GeneRIF Biological Term Annotations
Set type: biological term
Association: gene-biological term associations from literature-supported statements describing functions of genes
Measurement: association by literature curation

Genes (60):
ADAMTS13, ADIPOQ, ADM, AKT1, ALB, ALDH2, ALPL, APOA1, APOB, APP, ATP1A2, BDNF, BMP4, CD274, CD52, CD8A, CSF3, CSH1, CYP2D6, DCN, EDN1, ELANE, F13A1, F7, FASLG,
FCGR3B, FGA, FGF21, GHRL, GOT2, HBA1, HYOU1, IFNG, IGF1, IGHE, IL10, IL17A, INS, IRS1, LEP, LRP1, MMP9, MTOR, NAMPT, NPPA, NPPC, OXT, PDCD1LG2, PDHA1, SERPINE1,
SLC25A14, SLC6A4, TAC1, TGFB1, TNF, TNFRSF1A, TNFRSF1B, VCAM1, VEGFA, WT1
